G protein-coupled receptor signaling pathway, coupled to cyclic nucleotide second messenger
Bos taurus, Gene Ontology annotations

A G protein-coupled receptor signaling pathway in which the signal is transmitted via the activation or inhibition of a nucleotide cyclase activity and a subsequent change in the concentration of a cyclic nucleotide.

Identifier: GO:0007187
Synonyms: G protein signaling, coupled to cyclic nucleotide second messenger; G protein signalling, coupled to cyclic nucleotide second messenger; G-protein coupled receptor signaling pathway, coupled to cyclic nucleotide second messenger; G-protein signaling, coupled to cyclic nucleotide second messenger; G-protein signalling, coupled to cyclic nucleotide second messenger; GPCR signaling pathway via cyclic nucleotide second messenger
Parent terms: is a G protein-coupled receptor signaling pathway
Aspect: biological process
Evidence codes: IBA biological aspect of ancestor; IEA electronic annotation; ISS sequence or structural similarity

Genes annotated directly (4):
- ANXA1 (annexin A1): involved in, IEA; ISS
- GALR3 (galanin receptor 3): involved in, IEA
- OR10J5 (olfactory receptor family 10 subfamily J member 5): involved in, IEA
- VIPR1 (vasoactive intestinal peptide receptor 1): involved in, IEA

Genes annotated directly: involved in, IBA (17):
HTR1B HTR1D CHRM2 HTR2A HRH3 CHRM1 TAAR8 CHRM5 HTR1F HTR2B HRH1 HTR1E HTR1A HTR5A HTR6 HRH4 HTR5B
